NPLOC4
Homo sapiens, miEAA, NPInter mature

microRNAs (40):
- hsa-miR-335-3p
- hsa-miR-519d-3p
- hsa-miR-526b-3p
- hsa-miR-1264
- hsa-miR-92a-1-5p
- hsa-miR-4770
- hsa-miR-328-3p
- hsa-miR-665
- hsa-miR-125a-3p
- hsa-miR-200b-3p
- hsa-miR-106b-3p
- hsa-miR-10b-3p
- hsa-miR-3173-3p
- hsa-miR-22-3p
- hsa-miR-30e-3p
- hsa-miR-612
- hsa-miR-1285-3p
- hsa-miR-151a-3p
- hsa-miR-423-5p
- hsa-miR-6088
- hsa-miR-143-3p
- hsa-miR-367-3p
- hsa-miR-30b-3p
- hsa-miR-542-3p
- hsa-miR-20b-3p
- hsa-miR-483-3p
- hsa-miR-10a-3p
- hsa-miR-4328
- hsa-miR-200a-3p
- hsa-miR-363-5p
- hsa-miR-106a-3p
- hsa-miR-30d-3p
- hsa-miR-194-3p
- hsa-miR-450a-1-3p
- hsa-miR-431-5p
- hsa-miR-25-3p
- hsa-miR-92b-3p
- hsa-miR-93-3p
- hsa-miR-2113
- hsa-miR-302a-3p
